Organism: Homo sapiens
Source: ChEA3 tissue library, retina
Content: genes co-expressed with the factor in samples of this tissue

Co-expressed genes (300):
RP11-290L1.6, NPFFR2, DBX1, THRB, PHOX2A, SSX19P, HOXD1, NTS, HMGN1P32, RP1-188K17.2, NXPH4, SERPINI2, HOXB1, RBM22P12, HOXC4, IGKV1OR22-5, CT45A7, AC007908.1, RP4-613B23.5, NPHS1, GLRA4, AC009238.6, IGHV1OR16-4, RP11-208G20.2, RP11-156J23.1,
HOXA1, CH17-60O17.1, GU182352.1, RP11-221H10.1, RP11-345P4.11, PRYP3, ACTRT2, KIF12, CRIPTOP1, EVX2, TRPC5, KCTD1, PRKCG, RP11-230C9.1, ADGRB1, OLIG1, VWA8P1, KRTAP17-1, GPR50, AC009336.19, MRPL50P1, TSPAN18, RP1-73A14.2, CABP7, B4GALNT3,
AC004556.1, SIM1, DUXAP11, TMEM31, RP11-135M8__A.1, GNG8, PHF21B, SLC17A3, RAB3D, RP11-810K23.6, RP11-599B13.6, TRIML1, MIDEAS, TUBB8B, PRR13P3, HLA-DRB7, RP11-88I21.1, CD7, PRF1, NPBWR2, RP11-747H12.3, TNXA, DLL3, SSTR2, PAX2,
KRTAP10-11, CASR, CCDC6, DRC10, COX6CP1, CDH16, RP11-613E4.5, RP13-492C18.1, IGFBPL1, KIRREL2, HOXD8, RP11-643A5.1, HMGN1P33, TRBV4-3, SLCO4A1, RP11-640I15.2, RP11-368M16.10, SUSD2, IL6, GRK3, RP11-746M1.2, AMBN, ARRB1, SECTM1, P2RX2,
CPSF1P1, WNT7B, ERBB3, ENTPD2, RPL23AP2, SHH, DUTP4, AL023875.1, VN1R35P, MT1H, NEURL3, HAVCR1, TYMP, EEF1A2, RBPMSLP, HOXD10, RARRES2P6, KCNH6, NDUFA3P1, AP000304.12, RBM22P3, LL22NC03-88E1.17, RP11-242C24.3, ELOCP20, HNF1B,
RP11-466H18.1, GAPDHP49, PDZK1IP1, KLRC3, SLC48A1, PAX8, SNURF, RBMX2P2, TP73, GALNT14, LOC102724560, IRAK2, OLIG3, ITGB3, TIMD4, CHODL, RP5-1173P7.1, MCC, CLDN1, CXCL1, POU3F4, RP11-210K20.6, CYP11B1, CTA-221G9.10, RP11-182I10.1,
AKR1B1, PLEK2, RP11-10G12.2, TRIM80P, HOXD11, OR2A7, HOXD9, JAG2, RP11-234P3.2, CT45A10, CLDN4, RP11-374M1.10, TNF, OR7L1P, CD40, OR4G1P, RP11-19J3.5, DROSHA, RPL35AP, AC013444.1, NEUROD6, SSTR5, RP3-431P23.2, SFN, SFTPA2,
CXCL8, SERAC1, RHOXF1P2, SPMAP2, AC083855.5, H2AB3, RP11-747I9.1, ICAM1, RP11-366M4.14, IRGC, SFTPA1, ARRB2, CHRNA5, CCR12P, RP11-649E7.8, CTD-2331H12.8, RPS23P6, KLRC2, CT45A3, AC109486.1, RP11-646D13.1, LAMB3, CDC42P1, CXCL2, RP11-429A20.2,
IL18R1, RERG, RP11-686G8.1, RP11-403I13.10, LAMC2, IGHV1OR15-3, ICAM5, AC013467.1, RP13-279N23.2, AC013410.2, CH507-9B2.1, RP13-492C18.2, HORMAD1, PRDX1, SIGLEC28P, ABTB2, CFAP144, CLIP2, HELZ2, AL109923.1, CDCP1, MRPL42P6, OR5H14, ELAPOR2, EREG,
IL17C, RP11-474G23.1, BANF1P4, EIF5P2, LTB, RPS3P1, AC009060.1, DHDDS, DEPTOR, EIF2AK3, RP11-973N13.5, TINAGL1, UBAP2, CCL20, CCNJP2, TCL1B, HMGN1P28, HMSD, BAZ2A, NCOA3, RP11-592N21.1, APOL5, NF1P2, ARHGEF34P, NUGGC,
DPP10, RP3-468K18.5, RAB19, TNFSF18, LRRN4, RP11-758B24.1, LAT2, CRIP1, RP11-986G18.3, PTPRH, SERPINA6, OR2T35, RP11-391L3.5, GDF15, EPHA7, RP11-536C10.21, ZNF702P, EIF3FP1, PPP1R17, GRIN2D, PADI2, RP11-302F12.1, RP11-487E1.2, TEX13B, ARID3A,
CATSPERZ, COXFA4L3, ERFE, YBX1P8, DUSP5, HMGN1P17, AIMP1P2, NFU1P2, RP4-597J3.1, AHCY, OR2W4P, WSCD1, HMGB2P1, RP6-191P20.3, CLDN11, IER3, RAPGEF3, RP11-164H5.1, NDUFA9P1, FOXA2, LSM12P1, FOXJ3, HOXA4, ICOSLG, ME2P1

Transcription factor: LBX1 (ladybird homeobox 1)
